KEGG_MEDICUS_REFERENCE_IL3_FAMILY_TO_JAK_STAT_SIGNALING_PATHWAY
Homo sapiens, MSigDB 2026.2.Hs, KEGG MEDICUS pathways

Pathway Definition from KEGG: (IL3/5,CSF2) -> (IL3RA,IL5RA,CSF2RA/B) -> JAK2 -> STAT5. IL3 family to Jak-STAT signaling pathway. Pathway ID: N01804. Pathway type: Reference. Pathway class: nt06518 JAK-STAT signaling.

Exact source: N01804

Members (10):
- IL5 (interleukin 5)
- JAK2 (Janus kinase 2)
- CSF2 (colony stimulating factor 2)
- IL5RA (interleukin 5 receptor subunit alpha)
- IL3 (interleukin 3)
- STAT5B (signal transducer and activator of transcription 5B)
- CSF2RA (colony stimulating factor 2 receptor subunit alpha)
- STAT5A (signal transducer and activator of transcription 5A)
- IL3RA (interleukin 3 receptor subunit alpha)
- CSF2RB (colony stimulating factor 2 receptor subunit beta)
